Disease: PERITONEAL GLIOMATOSIS
Species: Homo sapiens
Database: Rat Genome Database disease ontology annotations
Description: A rare condition often associated with immature ovarian teratoma, is characterized by the presence of mature glial tissue in the peritoneum.
Identifier: DOID:9006862
Synonyms: gliomatosis peritonei; GP; PG
Parent terms: is a astroblastoma
Evidence codes: IAGP association of genotype and phenotype

Genes annotated directly (2):
- ANKRD36C (ankyrin repeat domain 36C): IAGP from ClinVar PMID:25741868
- HLA-DRB1 (major histocompatibility complex, class II, DR beta 1): IAGP from ClinVar PMID:25741868
